Organism: Homo sapiens
Source: Human Phenotype Ontology gene annotations

Genes with this phenotype in their diseases (31):
- DGCR8 (DGCR8 microprocessor complex subunit): velocardiofacial syndrome (OMIM:192430, 2/38)
- JMJD1C (jumonji domain containing 1C): 22q11.2 deletion syndrome (ORPHA:567, frequent)
- JAK3 (Janus kinase 3): T-B+NK- severe combined immunodeficiency due to JAK3 deficiency (ORPHA:35078, very frequent)
- COMT (catechol-O-methyltransferase): 22q11.2 deletion syndrome (ORPHA:567, frequent)
- DGCR2 (DiGeorge syndrome critical region gene 2): velocardiofacial syndrome (OMIM:192430, 2/38)
- GP1BB (glycoprotein Ib platelet subunit beta): 22q11.2 deletion syndrome (ORPHA:567, frequent)
- HIRA (histone cell cycle regulator): 22q11.2 deletion syndrome (ORPHA:567, frequent)
- SLC39A4 (solute carrier family 39 member 4): acrodermatitis enteropathica (OMIM:201100)
- COG6 (component of oligomeric golgi complex 6): COG6-congenital disorder of glycosylation (OMIM:614576, 1/10)
- ICOS (inducible T cell costimulator): immunodeficiency, common variable, 2 (OMIM:240500); immunodeficiency, common variable, 1 (OMIM:607594)
- SMARCAL1 (SNF2 related chromatin remodeling annealing helicase 1): Schimke immuno-osseous dysplasia (ORPHA:1830, frequent)
- TBX1 (T-box transcription factor 1): DiGeorge syndrome (OMIM:188400); velocardiofacial syndrome (OMIM:192430, 2/38); 22q11.2 deletion syndrome (ORPHA:567, frequent)
- TNFRSF13C (TNF receptor superfamily member 13C): immunodeficiency, common variable, 2 (OMIM:240500)
- GATA3 (GATA binding protein 3): Hypoparathyroidism-sensorineural deafness-renal disease syndrome (ORPHA:2237, very rare)
- ADA (adenosine deaminase): T-B-NK- severe combined immunodeficiency due to adenosine deaminase deficiency (ORPHA:277, frequent)
- CIITA (class II major histocompatibility complex transactivator): Immunodeficiency by defective expression of MHC class II (ORPHA:572, very frequent)
- RREB1 (ras responsive element binding protein 1): 22q11.2 deletion syndrome (ORPHA:567, frequent)
- RFX5 (regulatory factor X5): Immunodeficiency by defective expression of MHC class II (ORPHA:572, very frequent)
- CD19 (CD19 molecule): immunodeficiency, common variable, 2 (OMIM:240500)
- RFXANK (regulatory factor X associated ankyrin containing protein): Immunodeficiency by defective expression of MHC class II (ORPHA:572, very frequent)
- UFD1 (ubiquitin recognition factor in ER associated degradation 1): 22q11.2 deletion syndrome (ORPHA:567, frequent)
- PNP (purine nucleoside phosphorylase): purine nucleoside phosphorylase deficiency (OMIM:613179)
- DGCR6 (DiGeorge syndrome critical region gene 6): velocardiofacial syndrome (OMIM:192430, 2/38)
- UMPS (uridine monophosphate synthetase): Hereditary orotic aciduria (ORPHA:30, frequent); orotic aciduria (OMIM:258900, occasional)
- HLA-DRB1 (major histocompatibility complex, class II, DR beta 1): sarcoidosis (OMIM:181000)
- RFXAP (regulatory factor X associated protein): Immunodeficiency by defective expression of MHC class II (ORPHA:572, very frequent)
- ESS2 (ess-2 spliceosome associated protein): velocardiofacial syndrome (OMIM:192430, 2/38)
- SEC24C (SEC24 homolog C, COPII component): 22q11.2 deletion syndrome (ORPHA:567, frequent)
- TNFRSF13B (TNF receptor superfamily member 13B): immunodeficiency, common variable, 2 (OMIM:240500)
- ARVCF (ARVCF delta catenin family member): 22q11.2 deletion syndrome (ORPHA:567, frequent)
- CR2 (complement C3d receptor 2): immunodeficiency, common variable, 2 (OMIM:240500)

Further genes annotated to more specific terms (63):
NHEJ1 IL2RA EPG5 CD247 EXTL3 ITPR3 PGM3 LCP2 TGFB1 MYD88 MGAT2 SYK DCLRE1C RAB27A FAS CARD11 CD40LG MAN2B2 NRAS COPG1 KLHDC8B NSMCE3 CTPS1 RAG1 CD27
RASGRP1 PIK3CD IL2RG FOXN1 LEPR FASLG BCL11B DOCK2 IL7R AK2 ZAP70 LIG1 WAS MRTFA IKBKB RMRP LEP RNF31 CD3D RAC2 WIPF1 MAGT1 CASP10 MCM10 CASP8
CARMIL2 SLF2 RELB TNFRSF9 RNU4ATAC KNSTRN PTPRC MALT1 TTC7A STAT1 LAT CD3E RAG2

Phenotype: Abnormal T cell physiology
A functional anomaly of T cells.
Identifier: HP:0011840
Synonyms: Abnormality of T cell physiology; Impaired T cell function
Parent terms: is a Abnormal lymphocyte physiology
Child terms with annotated genes: Abnormal delayed hypersensitivity skin test (10); Abnormal T cell apoptosis (5); Abnormal T cell proliferation (56); Abnormal T cell activation (9)
